Organism: Danio rerio
Source: Gene Ontology annotations
Aspect: biological process
Evidence codes: IBA biological aspect of ancestor; IEA electronic annotation; ISS sequence or structural similarity

Genes annotated directly (5):
- mtmr4 (myotubularin related protein 4): involved in, IEA
- mboat7 (membrane bound O-acyltransferase domain containing 7): involved in, ISS; IBA
- pi4k2a: involved in, ISS
- mtmr3 (myotubularin related protein 3): involved in, IEA
- vac14 (vac14 homolog (S. cerevisiae)): involved in, IEA; IBA

GO term: phosphatidylinositol biosynthetic process
The chemical reactions and pathways resulting in the formation of phosphatidylinositol, any glycophospholipid in which the sn-glycerol 3-phosphate residue is esterified to the 1-hydroxyl group of 1D-myo-inositol.
Identifier: GO:0006661
Synonyms: phosphatidylinositol anabolism; phosphatidylinositol biosynthesis; phosphatidylinositol formation; phosphatidylinositol synthesis; phosphoinositide biosynthesis; phosphoinositide biosynthetic process
Parent terms: is a glycerophospholipid biosynthetic process; is a phosphatidylinositol metabolic process
